# response to azide

Organism: Rattus norvegicus
Source: Gene Ontology annotations
Aspect: biological process
Evidence codes: IDA direct assay; IEP expression pattern

Any process that results in a change in state or activity of a cell or an organism (in terms of movement, secretion, enzyme production, gene expression, etc.) as a result of an azide stimulus.

Genes annotated directly (2):
- Cdo1 (cysteine dioxygenase type 1): involved in, IDA PMID:16611641
- Xdh (xanthine dehydrogenase): involved in, IEP PMID:23174561

Identifier: GO:0097184
Parent terms: is a response to nitrogen compound
